Organism: Rattus norvegicus
Source: Gene Ontology annotations
Aspect: molecular function
Evidence codes: EXP inferred from experiment; IBA biological aspect of ancestor; IDA direct assay; IEA electronic annotation; ISO sequence orthology; ISS sequence or structural similarity

Genes annotated directly (5):
- Alox12: enables, IEA; ISS; IBA; ISO
- Alox12b: enables, ISS; IBA; ISO
- Alox5: enables, IEA; ISO
- Alox12e: enables, EXP PMID:23382512; IEA; ISS; IBA
- Alox15: enables, IDA PMID:8117750; IEA; IBA; ISO

GO term: arachidonate 12(S)-lipoxygenase activity
Catalysis of the reaction: arachidonate + O2 = (5Z,8Z,10E,12S,14Z)-12-hydroperoxyicosa-5,8,10,14-tetraenoate.
Identifier: GO:0004052
Parent terms: is a oxidoreductase activity, acting on single donors with incorporation of molecular oxygen, incorporation of two atoms of oxygen
